microRNA set: Hjurp
Species: Mus musculus
Database: miEAA, miRTarBase mature

microRNAs (2):
mmu-miR-129-5p, mmu-miR-450b-5p
